# phosphorus metabolic process

Organism: Mus musculus
Source: miEAA, miRPathDB GO Biological process mature

microRNAs (3):
- mmu-miR-1191b-3p
- mmu-miR-206-3p
- mmu-miR-7650-3p
